Organism: Rattus norvegicus
Source: miEAA, miRWalk GO mature

microRNAs (4):
rno-miR-221-3p, rno-miR-222-3p, rno-miR-27a-3p, rno-miR-27b-3p

microRNA set: GO0001890 placenta development
